Organism: Homo sapiens
Source: ChEA3 tissue library, cervix
Content: genes co-expressed with the factor in samples of this tissue

Co-expressed genes (300):
CCDC80, TUBA1A, MYLK, KLF17P2, PPFIA2, C1QTNF7, PGM5, TRO, TSPAN11, SCN2A, SGCD, PTPRD, LARGE1, SNCAIP, TMEM200C, DCHS1, ARHGEF25, JAZF1, ZNF135, RP11-566K19.5, KCNMA1, CYP2U1, TRHDE, ADGRL3, IRAG1,
ANKRD35, CYS1, LTBP2, PEG3, RUNX1T1, HPSE2, LOXL1, ABCA9, RASGRF2, GRIA3, ESR1, TMEM98, AR, SMO, JCAD, STON1-GTF2A1L, LRFN5, PRR16, PDZRN3, CACNA1H, GPRC5B, PRLR, PLN, FRY, DIP2C,
TMEM26, AMOT, SFRP4, LRRC32, PIWIL4, FRZB, MFAP5, AC240274.1, MMP16, ZFTA, MEGF10, NBPF14, PNMA8B, FOXN3, HMCN1, RP11-815J4.6, SULF1, LAMA2, HYDIN2, HHIPL1, SALL2, CCDC85A, SLC5A9, NREP, KDR,
GSN, ASPN, SHC3, SEMA5A, DACH1, ITGBL1, DRAM1, RASL12, PDE5A, NR2F2, RSPO1, GASK1B, PDGFRB, GOLM2, PTPN21, AC013461.1, ZCCHC24, TMEM132B, NPR2, KALRN, LOXL4, ALDH1A2, TMEM132D, CTTNBP2, FAT3,
CADPS2, TEK, NDN, TBC1D2B, FIBIN, GPRASP1, IL33, ERMAP, BNC2, ATOSA, SOX5, ANK2, HAND2, THY1, IRS4, DAAM2, ZNF853, DPT, SYT9, MEIS1, ACSS3, NR2F1, DPP4, CACNA1C, PABPC5,
BACE1, GOLGA8VP, ADGRL4, MAPK10, SYNPO2, LRIG1, RP3-393P12.1, LDB2, JAM3, RCAN2, COL21A1, WASHC2A, AKAP19, MAGEL2, MRGPRF, NBPF3, ZNF704, TRPA1, GNG2, RP11-578F21.10, PODN, NXF4, NEFM, VIM, MOXD1,
GNA14, ZEB1, MAP6, KIAA1755, BTNL2, AF001550.9, PPP1R3B, ADCY8, LRRN1, CSRNP3, TTLL1, LCNL1, ALDH1A1, ZRANB1, FAP, ZNF454, C14orf132, HSD17B6, GPRASP2, UBE2Q2, PCDHGA4, RP11-632K20.2, TTC3P1, RNF144A, ARHGAP42,
HOXA10, RMDN2, SETBP1, TMEM252, LSAMP, ARMH4, XG, ZNF502, SGIP1, SLC1A7, NFASC, ISLR, F2R, OLFML3, ETV1, ERICH2, ZNF32, PIP4P2, AC010091.1, AK5, SALL1, NAP1L3, THSD7A, SCN8A, SPARCL1,
MAP1B, KAT6B, LRRC17, PCDHB5, MFAP4, NYNRIN, ADCY4, APBB1, TENM4, FMOD, EPHB6, CCDC39, DCAF12L2, MTURN, GREM1, BDKRB2, NRP2, PTN, MGP, DIXDC1, PKD2, STARD13, CACHD1, SCN3A, HSPB2-C11orf52,
ZKSCAN2, ADAMTS7, TSHZ3, CLIP3, PCDHGA3, ZNF300P1, EPS8, PI15, PAMR1, IL6ST, HEPH, MEIS2, TLN2, TMEM204, DDIT4L, COL6A6, LARP6, PDGFD, MRPS6, GASK1A, MAP1A, BOC, HTR2A, ATP2B3, ZNF322,
PARVA, ADAM12, COL14A1, PLPP4, NBPF12, SSPN, BAALC, ARMCX4, KCNJ8, METTL24, TMEM35A, CNTN4, ABCA6, GSTM2, MYL3, CCDC178, FGF10, TAFA5, SCUBE2, MITF, NEFL, EFEMP2, RP11-611L7.2, ADAM7, STMN2,
CCL11, SELENOP, FAM228A, APBA1, PCDH18, AXIN2, L3MBTL3, PRSS35, RXFP1, TSPAN9, IL17B, ABCB4, TGFB3, SCN9A, CTHRC1, RP11-248C1.3, RAI2, APPL2, PTPRG, NBEA, GPNMB, ASTN1, RSPO2, BRINP1, PLA2R1

Transcription factor: RARB (retinoic acid receptor beta)
